microRNA set: Cd209a
Species: Mus musculus
Database: miEAA, miRTarBase mature

microRNAs (1):
mmu-miR-155-5p
